# thick retina ganglion layer

Organism: Mus musculus
Source: Mouse Genome Informatics, Mammalian Phenotype annotations of single-gene genotypes

increased thickness of the innermost nuclear layer of the retina, which contains neurons that project axons through the optic nerve to the brain

Genes whose perturbation gives this phenotype (4):
- Dscam (DS cell adhesion molecule): Dscam<3J>/Dscam<3J> PMID:23300735
- Fat3 (FAT atypical cadherin 3): Fat3<tm1.2Good>/Fat3<tm1.2Good> PMID:21903076
- Ncam1 (neural cell adhesion molecule 1): Ncam1<tm1Cgn>/Ncam1<tm1Cgn> PMID:27103522
- Ptf1a (pancreas specific transcription factor, 1a): Ptf1a<tm1.1(cre)Cvw>/Ptf1a<tm1.1(cre)Cvw> PMID:17075007

Identifier: MP:0008508
Synonyms: thick retinal ganglion layer
Parent terms: is a abnormal retina ganglion layer morphology
